mesenchyme morphogenesis
Homo sapiens, Harmonizome dataset GO Biological Process Annotations 2023

The process in which the anatomical structures of a mesenchymal tissue are generated and organized. A mesenchymal tissue is made up of loosely packed stellate cells. (Gene Ontology, GO_0072132)

Link: http://amigo.geneontology.org/amigo/term/GO_0072132
Set type: biological process
Association: gene-biological process associations from curated gene annotations
Measurement: association by literature curation

Genes (19):
ACVR1, ACVRL1, ADAMTS5, APC, BMP2, BMPR1A, ENG, HEY1, HEYL, ISL1, MDM4, NOG, NOS3, NOTCH1, SMAD2, SOX9, TBX2, TBX20, TGFB2
